XBP1 TARGET ALL
Homo sapiens, SignatureDB (Staudt laboratory)

Genes (76):
ACSS1, ALDH1A1, ARF3, ATF6B, ATP2A2, BMP6, CD81, CDKN3, COPE, COX15, CST3, DAD1, DDOST, DEGS1, DNAJB9, DNAJC10, DNAJC3, EDEM1, ERGIC1, FKBP14, FNBP1, FTL, FTSJ1, GLRX, GPHRB, HERPUD1, HM13, HSP90B1, HSPA5, ISG20, ITGAM, ITGB5, LIPA, LMAN1, MANF, MCFD2, MGAT2, MOGS, MZB1, OS9, PDIA3, PDIA4, PDIA5, PLOD1, PPIB, PPP2CB, PRDX4, RABAC1, RBM7, RHOQ, RNASE4, RPN1, SEC23B, SEC24C, SEC61A1, SEC61G, SLC1A4, SLC30A5, SLC33A1, SLC3A2, SLPI, SPCS3, SPOP, SRP54, SRP9, SRPRA, SSR1, SSR3, SSR4, ST6GALNAC4, SYVN1, TMED10, TRAM1, TXNDC5, UAP1, USO1
